# Hyperprolactinemia

Organism: Homo sapiens
Source: Enrichr library DisGeNET
Set type: genes associated with a disease
Resource: https://www.disgenet.org

Genes (25):
- GAD1 (glutamate decarboxylase 1)
- BRD2 (bromodomain containing 2)
- MEN1 (menin 1)
- SRD5A2 (steroid 5 alpha-reductase 2)
- BRAF (B-Raf proto-oncogene, serine/threonine kinase)
- PRL (prolactin)
- GH1 (growth hormone 1)
- GNAS (GNAS complex locus)
- STAT5B (signal transducer and activator of transcription 5B)
- CTNNB1 (catenin beta 1)
- AIP (AHR interacting HSP90 co-chaperone)
- LPL (lipoprotein lipase)
- HSD3B2 (hydroxy-delta-5-steroid dehydrogenase, 3 beta- and steroid delta-isomerase 2)
- PTH (parathyroid hormone)
- LHB (luteinizing hormone subunit beta)
- INSR (insulin receptor)
- IGF1 (insulin like growth factor 1)
- PRLR (prolactin receptor)
- HT (Hashimoto thyroiditis)
- GNRH1 (gonadotropin releasing hormone 1)
- ABCC3 (ATP binding cassette subfamily C member 3)
- DRD2 (dopamine receptor D2)
- TH (tyrosine hydroxylase)
- HSD3B1 (hydroxy-delta-5-steroid dehydrogenase, 3 beta- and steroid delta-isomerase 1)
- SRD5A1 (steroid 5 alpha-reductase 1)
